positive regulation of natural killer cell degranulation (GO:0043323)
Mus musculus, miEAA, GO Annotations indirect mature

microRNAs (10):
- mmu-miR-181a-5p
- mmu-miR-181b-5p
- mmu-miR-181c-5p
- mmu-miR-181d-5p
- mmu-miR-1958
- mmu-miR-199a-3p
- mmu-miR-199b-3p
- mmu-miR-301b-3p
- mmu-miR-466f-3p
- mmu-miR-758-3p
